microRNA set: P05911 Angiotensin II stimulated signaling through G proteins and beta arrestin
Species: Rattus norvegicus
Database: miEAA, miRWalk Pathways mature

microRNAs (1):
- rno-miR-290
